# dUMP biosynthetic process

Organism: Pseudomonas aeruginosa PAO1
Source: Gene Ontology annotations
Aspect: biological process
Evidence codes: IBA biological aspect of ancestor; IEA electronic annotation

The chemical reactions and pathways resulting in the formation of dUMP, deoxyuridine monophosphate (2'-deoxyuridine 5'-phosphate).

Genes annotated directly (2):
- PA3480 (deoxycytidine triphosphate deaminase): involved in, IEA
- dut (deoxyuridine 5'-triphosphate nucleotidohydrolase): involved in, IEA; IBA

Identifier: GO:0006226
Synonyms: dUMP anabolism; dUMP biosynthesis; dUMP formation; dUMP synthesis
Parent terms: is a pyrimidine deoxyribonucleoside monophosphate biosynthetic process; is a pyrimidine deoxyribonucleotide biosynthetic process; is a dUMP metabolic process
